Gene set: Cns Metastases
Species: Homo sapiens
Database: Harmonizome dataset DisGeNET Gene-Phenotype Associations
Link: https://www.disgenet.org/browser/0/1/0/C0686377
Set type: phenotype
Association: gene-phenotype associations curated from genetic association studies
Measurement: genetic association by data aggregation from genome-wide association and other genetic association studies

Genes (97):
- A1CF (APOBEC1 complementation factor)
- ABL1 (ABL proto-oncogene 1, non-receptor tyrosine kinase)
- AGAP3 (ArfGAP with GTPase domain, ankyrin repeat and PH domain 3)
- AKT1 (AKT serine/threonine kinase 1)
- ALK (ALK receptor tyrosine kinase)
- AR (androgen receptor)
- ASIP (agouti signaling protein)
- ASPA (aspartoacylase)
- ASPM (assembly factor for spindle microtubules)
- ATG5 (autophagy related 5)
- BCL2 (BCL2 apoptosis regulator)
- BCL2A1 (BCL2 related protein A1)
- BCR (BCR activator of RhoGEF and GTPase)
- BRAF (B-Raf proto-oncogene, serine/threonine kinase)
- BRCA1 (BRCA1 DNA repair associated)
- BRCA2 (BRCA2 DNA repair associated)
- C3 (complement C3)
- CCL2 (C-C motif chemokine ligand 2)
- CD274 (CD274 molecule)
- CD276 (CD276 molecule)
- CD34 (CD34 molecule)
- CD44 (CD44 molecule (IN blood group))
- CD74 (CD74 molecule)
- CDK4 (cyclin dependent kinase 4)
- CHAF1A (chromatin assembly factor 1 subunit A)
- CHAF1B (chromatin assembly factor 1 subunit B)
- CHPT1 (choline phosphotransferase 1)
- CLCN7 (Cl-/H+ antiporter 7)
- CNOT7 (CCR4-NOT transcription complex subunit 7)
- CNOT8 (CCR4-NOT transcription complex subunit 8)
- CNTNAP2 (contactin associated protein 2)
- CSF2 (colony stimulating factor 2)
- CTNNB1 (catenin beta 1)
- DDR2 (discoidin domain receptor tyrosine kinase 2)
- DGKB (diacylglycerol kinase beta)
- DGKE (diacylglycerol kinase epsilon)
- DGUOK (deoxyguanosine kinase)
- DHDDS (dehydrodolichyl diphosphate synthase subunit)
- DMD (dystrophin)
- EGFR (epidermal growth factor receptor)
- ERBB2 (erb-b2 receptor tyrosine kinase 2)
- FHL2 (four and a half LIM domains 2)
- FHL3 (four and a half LIM domains 3)
- FLNA (filamin A)
- GBA1 (glucosylceramidase beta 1)
- GCH1 (GTP cyclohydrolase 1)
- GJB1 (gap junction protein beta 1)
- GRN (granulin precursor)
- IGFALS (insulin like growth factor binding protein acid labile subunit)
- IL15 (interleukin 15)
- IL17D (interleukin 17D)
- IL1A (interleukin 1 alpha)
- IL1B (interleukin 1 beta)
- IL27 (interleukin 27)
- IL6 (interleukin 6)
- KRAS (KRas proto-oncogene, GTPase)
- LAMC2 (laminin subunit gamma 2)
- MAGEA3 (MAGE family member A3)
- MAGEB6 (MAGE family member B6)
- MAP2K1 (mitogen-activated protein kinase kinase 1)
- MBL2 (mannose binding lectin 2)
- MLANA (melan-A)
- MMP2 (matrix metallopeptidase 2)
- MMP9 (matrix metallopeptidase 9)
- MYCN (MYCN proto-oncogene, bHLH transcription factor)
- MYDGF (myeloid derived growth factor)
- NCAM1 (neural cell adhesion molecule 1)
- NIF3L1 (NGG1 interacting factor 3 like 1)
- NRAS (NRAS proto-oncogene, GTPase)
- NT5E (5'-nucleotidase ecto)
- NTRK1 (neurotrophic receptor tyrosine kinase 1)
- OCLN (occludin)
- PDK1 (pyruvate dehydrogenase kinase 1)
- PGR (progesterone receptor)
- PIK3CA (phosphatidylinositol-4,5-bisphosphate 3-kinase catalytic subunit alpha)
- PIK3CB (phosphatidylinositol-4,5-bisphosphate 3-kinase catalytic subunit beta)
- PIK3CD (phosphatidylinositol-4,5-bisphosphate 3-kinase catalytic subunit delta)
- PIK3CG (phosphatidylinositol-4,5-bisphosphate 3-kinase catalytic subunit gamma)
- PROM1 (prominin 1)
- PTEN (phosphatase and tensin homolog)
- ROPN1L (rhophilin associated tail protein 1 like)
- ROS1 (ROS proto-oncogene 1, receptor tyrosine kinase)
- RTL1 (retrotransposon Gag like 1)
- S100A1 (S100 calcium binding protein A1)
- S100B (S100 calcium binding protein B)
- SCT (secretin)
- SMARCA1 (SNF2 related chromatin remodeling ATPase 1)
- SOD1 (superoxide dismutase 1)
- SPP1 (secreted phosphoprotein 1)
- TERT (telomerase reverse transcriptase)
- TIMP1 (TIMP metallopeptidase inhibitor 1)
- TIMP2 (TIMP metallopeptidase inhibitor 2)
- TNF (tumor necrosis factor)
- TP53 (tumor protein p53)
- TTC4 (tetratricopeptide repeat domain 4)
- TTR (transthyretin)
- WWOX (WW domain containing oxidoreductase)
